Organism: Sus scrofa
Source: Gene Ontology annotations
Aspect: molecular function
Evidence codes: IBA biological aspect of ancestor; IEA electronic annotation

Genes annotated directly (2):
- PRPS1 (phosphoribosyl pyrophosphate synthetase 1): enables, IEA; IBA
- PRPS2 (phosphoribosyl pyrophosphate synthetase 2): enables, IEA; IBA

GO term: ribose phosphate diphosphokinase activity
Catalysis of the reaction: D-ribose 5-phosphate + ATP = 5-phospho-alpha-D-ribose 1-diphosphate + AMP + 2 H+.
Identifier: GO:0004749
Synonyms: ribose-phosphate pyrophosphokinase activity
Parent terms: is a diphosphotransferase activity
